Organism: Mus musculus
Source: Enrichr library MGI Mammalian Phenotype Level 4 2024
Set type: genes associated with a phenotype
Resource: http://www.informatics.jax.org/

Genes (9):
- Tubb1 (tubulin, beta 1 class VI)
- Agbl4 (ATP/GTP binding protein-like 4)
- Ranbp10 (RAN binding protein 10)
- Gata1 (GATA binding protein 1)
- Pik3c2a (phosphatidylinositol-4-phosphate 3-kinase catalytic subunit type 2 alpha)
- Wdr1 (WD repeat domain 1)
- Tuba4a (tubulin, alpha 4A)
- Etv6 (ets variant 6)
- Myb (Myb proto-oncogene, transcription factor)

Gene list: Abnormal Platelet Shape MP:0003405
